Life stage: 86 min post first-cleavage Ce
Species: Caenorhabditis elegans
Database: WormBase development annotations
Description: The time period encompassing the 86th minute post first cleavage at 20 Centigrade with respect to Sulston's lineage tree.
Identifier: WBls:0000197
Parent terms: is a occurrent; is a C. elegans life stage occurring during blastula embryo; part of blastula embryo Ce

Genes expressed at this stage (1):
- ref-1 (Regulator of fusion ref-1): WBPaper00040986
